Gene list: cpt2
Species: Homo sapiens
Database: Harmonizome dataset GeneRIF Biological Term Annotations
Description: carnitine palmitoyltransferase 2. The protein encoded by this gene is a nuclear protein which is transported to the mitochondrial inner membrane. Together with carnitine palmitoyltransferase I, the encoded protein oxidizes long-chain fatty acids in the mitochondria. Defects in this gene are associated with mitochondrial long-chain fatty-acid (LCFA) oxidation disorders. [provided by RefSeq, Jul 2008] (NCBI Entrez Gene Database, 1376)
Set type: biological term
Association: gene-biological term associations from literature-supported statements describing functions of genes
Measurement: association by literature curation

Genes (7):
- ACADVL (acyl-CoA dehydrogenase very long chain)
- ACAD9 (acyl-CoA dehydrogenase family member 9)
- CROT (carnitine O-octanoyltransferase)
- CPT2 (carnitine palmitoyltransferase 2)
- SLC25A20 (solute carrier family 25 member 20)
- CRAT (carnitine O-acetyltransferase)
- CPT1A (carnitine palmitoyltransferase 1A)
